Organism: Homo sapiens
Source: miEAA, miRTarBase mature

microRNAs (30):
- hsa-miR-3662
- hsa-miR-3149
- hsa-miR-4643
- hsa-miR-15b-5p
- hsa-miR-4511
- hsa-let-7b-3p
- hsa-miR-548c-3p
- hsa-miR-8084
- hsa-miR-1206
- hsa-miR-297
- hsa-miR-1250-3p
- hsa-miR-373-5p
- hsa-miR-372-5p
- hsa-miR-188-5p
- hsa-miR-3613-3p
- hsa-miR-153-5p
- hsa-miR-6815-5p
- hsa-miR-371b-5p
- hsa-miR-371a-5p
- hsa-miR-6516-3p
- hsa-miR-675-3p
- hsa-miR-6802-5p
- hsa-miR-548b-3p
- hsa-miR-6716-5p
- hsa-miR-616-5p
- hsa-miR-7156-3p
- hsa-miR-1272
- hsa-miR-6865-5p
- hsa-miR-124-3p
- hsa-miR-4435

microRNA set: FGF5
